Gene set: Other disorders of lipoid metabolism
Species: Homo sapiens
Database: Enrichr library PheWeb 2019
Set type: genes mapped to variants associated with a trait
Resource: http://pheweb.sph.umich.edu/

Genes (17):
AMY1C BICC1 CDH13 EIF2B5 ENPP6 IRX4 KCNH7 LRRC37B NAB1 PRR25 PTPRD SHISA6 SMOX THPO TM4SF4 TMEM132D TSRM
